dihydrolipoyllysine-residue succinyltransferase activity
Aspergillus nidulans FGSC A4, Gene Ontology annotations

Catalysis of the reaction: N(6)-[(R)-dihydrolipoyl]-L-lysyl-[2-oxoglutarate dehydrogenase complex component E2] + succinyl-CoA = N(6)-[(R)-S(8)-succinyldihydrolipoyl]-L-lysyl-[2-oxoglutarate dehydrogenase complex component E2] + CoA.

Identifier: GO:0004149
Synonyms: dihydrolipoamide S-succinyltransferase activity
Parent terms: is a S-succinyltransferase activity; is a catalytic activity, acting on a protein
Aspect: molecular function
Evidence codes: IBA biological aspect of ancestor; IEA electronic annotation

Genes annotated directly (1):
- ANIA_03466 (alpha-ketoglutarate dehydrogenase kgdB): enables, IBA; IEA
